# cohesin loader activity

Organism: Aspergillus nidulans FGSC A4
Source: Gene Ontology annotations
Aspect: molecular function
Evidence codes: IBA biological aspect of ancestor; IEA electronic annotation

Facilitating a conformational change to load a cohesin complex around sister chromatids.

Genes annotated directly (2):
- ANIA_06553 (uncharacterized protein): enables, IBA
- ANIA_07499 (putative sister chromatid cohesion protein Mis4): enables, IEA

Identifier: GO:0061775
Synonyms: cohesin loading activity
Parent terms: is a catalytic activity, acting on DNA
